Organism: Homo sapiens
Source: Harmonizome dataset DisGeNET Gene-Disease Associations
Set type: disease
Association: gene-disease associations curated from genetic association studies
Measurement: genetic association by data aggregation from genome-wide association and other genetic association studies

Genes (31):
BTBD8, CCL2, CD40, CD80, CRP, CX3CR1, DMD, IL10, IL17A, IL4, IL6, LGALS3, LGALS9, MPRIP, MT-CO2, PRKAA1, PRKAA2, PRKAB1, PTGS2, RALBP1, RIPK1, RIPK3, SMUG1, SPN, SPP1,
SULT1E1, TLR3, TNF, UQCRFS1, VEGFA, VIP

Gene list: Acute Myocarditis
Link: https://www.disgenet.org/browser/0/1/0/C0155686
